dendrite membrane
Bos taurus, Gene Ontology annotations

The portion of the plasma membrane surrounding a dendrite.

Identifier: GO:0032590
Parent terms: is a neuron projection membrane; part of dendrite
Child terms with annotated genes: dendritic spine membrane (10)
Aspect: cellular component
Evidence codes: IBA biological aspect of ancestor; IEA electronic annotation; ISS sequence or structural similarity

Genes annotated directly (6):
- DAGLA (diacylglycerol lipase alpha): is active in, IBA | located in, IEA
- KCNC1 (potassium voltage-gated channel subfamily C member 1): is active in, IBA | located in, IEA
- LAMP5 (lysosomal associated membrane protein family member 5): located in, ISS; IEA
- MPP2 (MAGUK p55 scaffold protein 2): located in, IEA
- SGCE (sarcoglycan epsilon): located in, IEA; ISS
- TRPC2 (transient receptor potential channel 2): located in, IEA

Genes annotated directly: is active in, IBA (11):
- AKAP5 (A-kinase anchoring protein 5)
- GABRA1 (gamma-aminobutyric acid type A receptor subunit alpha1)
- GABRA2 (gamma-aminobutyric acid type A receptor subunit alpha2)
- GABRA3 (gamma-aminobutyric acid type A receptor subunit alpha3)
- GABRA4 (gamma-aminobutyric acid type A receptor subunit alpha4)
- GABRA5 (gamma-aminobutyric acid type A receptor subunit alpha5)
- GABRA6 (gamma-aminobutyric acid type A receptor subunit alpha6)
- GABRG1 (gamma-aminobutyric acid type A receptor subunit gamma1)
- GABRG2 (gamma-aminobutyric acid type A receptor subunit gamma2)
- KCNB1 (potassium voltage-gated channel subfamily B member 1)
- KCNC3 (potassium voltage-gated channel subfamily C member 3)

Further genes annotated to more specific terms (9):
F1MHU6, GPER1, SHISA8, GRIA1, TRPV1, ICAM5, CLCN2, SHISA9, ATP6AP2
